muscle cell of abdominal 2 ventral oblique muscle 5
Drosophila melanogaster, Alliance of Genome Resources curated wild-type expression

Any muscle cell (FBbt:00005074) that is part of some abdominal 2 ventral oblique muscle 5 (FBbt:00058524).

Identifier: FBbt:00000706
Synonyms: A2 VO5 cell
Parent terms: is a muscle cell of ventral oblique muscle 5; part of abdominal 2 ventral oblique muscle 5

Genes expressed here (1):
- mtSSB (mitochondrial single stranded DNA-binding protein): (larval stage, immunohistochemistry) PMID:1460464
